# cellular response to type II interferon

Organism: Macaca mulatta
Source: Gene Ontology annotations
Aspect: biological process
Evidence codes: IEA electronic annotation; ISS sequence or structural similarity

Any process that results in a change in state or activity of a cell (in terms of movement, secretion, enzyme production, gene expression, etc.) as a result of an interferon-gamma stimulus. Interferon gamma is the only member of the type II interferon found so far.

Genes annotated directly (1):
- AIF1 (allograft inflammatory factor 1): involved in, IEA; ISS

Genes annotated directly: involved in, IEA (19):
AQP4, CAMK2A, CCL5, CD200, CD58, DAPK1, EPRS1, GAPDH, IL12RB1, IRF8, PDE12, RPS6KB1, SLC26A6, STAT1, SYNCRIP, TLR2, TLR4, TNF, WNT5A

Further genes annotated to more specific terms (9):
IFNG, IFNGR1, IRF1, JAK1, JAK2, JAK3, LOC114669853, TP53, TYK2

Identifier: GO:0071346
Synonyms: cellular response to immune interferon
Parent terms: is a response to type II interferon; is a cellular response to cytokine stimulus
Child terms with annotated genes: type II interferon-mediated signaling pathway (10)
